# HMG20A

Organism: Homo sapiens
Source: miEAA, miRTarBase mature

microRNAs (2):
hsa-miR-30c-5p, hsa-miR-20a-5p
